Organism: Rattus norvegicus
Source: Gene Ontology annotations
Aspect: biological process
Evidence codes: ISO sequence orthology

Genes annotated directly (1):
- Ptpn23 (protein tyrosine phosphatase, non-receptor type 23): involved in, ISO

GO term: positive regulation of homophilic cell adhesion
Any process that activates or increases the frequency, rate or extent of homophilic cell adhesion.
Identifier: GO:1903387
Synonyms: up regulation of homophilic cell adhesion; up-regulation of homophilic cell adhesion; upregulation of homophilic cell adhesion
Parent terms: is a positive regulation of cell-cell adhesion; is a regulation of homophilic cell adhesion
Regulates: positively regulates homophilic cell-cell adhesion
